Organism: Homo sapiens
Source: Harmonizome dataset COMPARTMENTS Text-mining Protein Localization Evidence Scores
Set type: cellular component
Association: protein-cellular component associations from automated text-mining of biomedical literature
Measurement: association by text-mining

Genes (9):
- WNK1 (WNK lysine deficient protein kinase 1)
- PTBP1 (polypyrimidine tract binding protein 1)
- PAX4 (paired box 4)
- FOLR2 (folate receptor beta)
- FOLR1 (folate receptor alpha)
- DNAH8 (dynein axonemal heavy chain 8)
- HM13 (histocompatibility minor 13)
- TSKU (tsukushi, small leucine rich proteoglycan)
- ATP11A (ATPase phospholipid transporting 11A)

Gene set: atpase dependent transmembrane transport complex
A transmembrane protein complex that functions in ATPase dependent active transport across a membrane. (Gene Ontology, GO_0098533)
